Organism: Homo sapiens
Source: Harmonizome dataset GeneRIF Biological Term Annotations
Set type: biological term
Association: gene-biological term associations from literature-supported statements describing functions of genes
Measurement: association by literature curation

Genes (9):
AGA, GLS, GLS2, IDH1, IDH2, MYC, SIRT1, STAT1, TP53

Set: glutaminase
